# CEPDL

Organism: Caenorhabditis elegans
Source: Alliance of Genome Resources curated wild-type expression

Cephalic neurons, contain dopamine

Genes expressed here (68):
- acc-2 (Acetylcholine-gated chloride channel subunit acc-2): (Nematoda Life Stage, in situ reporter) PMID:33378642
- ace-1 (Acetylcholinesterase 1): (Nematoda Life Stage, in situ reporter) PMID:10438595
- acr-5 (Acetylcholine receptor subunit alpha-type acr-5): (Nematoda Life Stage, in situ reporter) PMID:33378642
- alr-1 (Homeobox ARX homolog alr-1): (L4 larva Ce, in situ reporter) PMID:32814896
- arrd-17 (Arrestin domain-containing protein 17): (Nematoda Life Stage, in situ reporter) PMID:22300764
- arrd-4 (Arrestin C-terminal-like domain-containing protein): (Nematoda Life Stage, in situ reporter) PMID:33378642
- asic-1 (Degenerin-like protein asic-1): (Nematoda Life Stage, in situ reporter) PMID:19037257; (Nematoda Life Stage, in situ reporter) PMID:36200489
- atat-2 (Alpha-tubulin N-acetyltransferase 2): (Nematoda Life Stage, in situ reporter) PMID:21068373
- bas-1 (Aromatic-L-amino-acid decarboxylase): (Nematoda Life Stage, in situ reporter) PMID:15287963; (Nematoda Life Stage, in situ reporter) PMID:33378642
- cat-1 (Major facilitator superfamily (MFS) profile domain-containing protein): (Nematoda Life Stage, immunohistochemistry) PMID:9870940
- cat-2 (Biopterin-dependent aromatic amino acid hydroxylase family profile domain-containing protein;Tyrosine 3-monooxygenase): (Nematoda Life Stage, in situ reporter) PMID:12887685; (Nematoda Life Stage, in situ reporter) PMID:10572056
- cat-4 (GTP cyclohydrolase 1): (Nematoda Life Stage, in situ reporter) PMID:25808955
- ceh-10 (Homeobox protein ceh-10): (Nematoda Life Stage, in situ reporter) PMID:7789259
- ceh-100 (Homeobox domain-containing protein): (L4 larva Ce, expression assay) PMID:32814896
- ceh-21 (Homeobox protein ceh-21): (L4 larva Ce, in situ reporter) PMID:32814896
- ceh-30 (Homeobox protein ceh-30): (L4 larva Ce, in situ reporter) PMID:32814896
- ceh-38 (Homeobox protein ceh-38;One cut domain family member): (L4 larva Ce, in situ reporter) PMID:32814896
- ceh-39 (Homeobox protein ceh-39): (L4 larva Ce, in situ reporter) PMID:32814896
- ceh-40 (Homeobox protein ceh-40): (Nematoda Life Stage, in situ reporter) PMID:23788625
- ceh-41 (Homeobox domain-containing protein): (L4 larva Ce, in situ reporter) PMID:32814896
- ceh-43 (Homeobox domain-containing protein;Homeobox protein ceh-43): (L4 larva Ce, in situ reporter) PMID:32814896
- ceh-44 (Homeobox protein cut-like ceh-44): (L4 larva Ce, expression assay) PMID:32814896
- ceh-48 (One cut domain family member): (L4 larva Ce, in situ reporter) PMID:32814896
- ceh-58 (Homeobox domain-containing protein): (L4 larva Ce, expression assay) PMID:32814896
- ceh-74 (Homeobox domain-containing protein): (L4 larva Ce, in situ reporter) PMID:32814896
- ceh-82 (Homeobox domain-containing protein): (L4 larva Ce, in situ reporter) PMID:32814896
- ceh-88 (Homeobox domain-containing protein): (L4 larva Ce, in situ reporter) PMID:32814896
- ceh-89 (Homeodomain-only protein): (L4 larva Ce, expression assay) PMID:32814896
- che-2 (WD_REPEATS_REGION domain-containing protein): (Nematoda Life Stage, in situ reporter) PMID:10518500
- cle-1 (Collagen alpha-1(XVIII) chain;Endostatin domain-containing protein;Fibronectin type-III domain-containing protein): (Nematoda Life Stage, in situ reporter) PMID:11257122
- dat-1 (Sodium-dependent dopamine transporter): (Nematoda Life Stage, immunohistochemistry) PMID:18094261; (Nematoda Life Stage, in situ reporter) PMID:18508862; 5 more
- dop-2 (Dopamine receptor 2): (Nematoda Life Stage, in situ reporter) PMID:12887685
- dop-3 (Dopamine receptor 3): (Nematoda Life Stage, in situ reporter) PMID:33378642
- efhc-1 (DM10 domain-containing protein): (Nematoda Life Stage, in situ reporter) PMID:30810526; (Nematoda Life Stage, in situ reporter) PMID:27193298; 1 more
- egl-43 (Zinc finger protein egl-43): (Nematoda Life Stage, immunohistochemistry) PMID:10049362
- exc-7 (RRM domain-containing protein): (newly molted young adult hermaphrodite Ce, expression assay) PMID:32550450
- fax-1 (Nuclear hormone receptor family member fax-1): (Nematoda Life Stage, in situ reporter) PMID:10648229
- flp-12 (FMRF-Like Peptide): (Nematoda Life Stage, in situ reporter) PMID:33378642
- flp-22 (SPSAKWMRF-amide 3): (Nematoda Life Stage, in situ reporter) PMID:15236235
- gpa-18 (G Protein, Alpha subunit): (Nematoda Life Stage, in situ reporter) PMID:33378642
- hlh-13 (Helix-loop-helix protein 13): (all stages Ce, in situ reporter) PMID:19103192; (Nematoda Life Stage, in situ reporter) PMID:25340742
- lgc-41 (Ligand-Gated ion Channel): (Nematoda Life Stage, in situ reporter) PMID:36413500
- lin-41 (Protein lin-41): (Nematoda Life Stage, expression assay) PMID:35622497
- mapk-15 (Mitogen-activated protein kinase 15): (Nematoda Life Stage, in situ reporter) PMID:28842414; (Nematoda Life Stage, in situ reporter) PMID:29301909; 1 more
- nhr-67 (Nuclear hormone receptor family member nhr-67): (Nematoda Life Stage, in situ reporter) PMID:19641012
- nid-1 (Nidogen): (Nematoda Life Stage, RNA in situ) PMID:10753123
- nmgp-1 (Neuronal Membrane GlycoProtein): (adult hermaphrodite Ce, in situ reporter) PMID:34816431
- nphp-2 (ANK_REP_REGION domain-containing protein): (Nematoda Life Stage, in situ reporter) PMID:25501555
- nsy-7 (Transcription factor nsy-7): (L4 larva Ce, in situ reporter) PMID:32814896
- octr-1 (G-protein coupled receptors family 1 profile domain-containing protein): (Nematoda Life Stage, in situ reporter) PMID:18057198
- osm-6 (Intraflagellar transport protein 52 C-terminal domain-containing protein): (Nematoda Life Stage, in situ reporter) PMID:9475731
- pnc-1 (nicotinamidase): (Nematoda Life Stage, in situ reporter) PMID:24753121
- ptc-3 (Protein patched homolog 3): (Nematoda Life Stage, in situ reporter) PMID:21215260
- qdpr-1 (Dihydropteridine reductase): (Nematoda Life Stage, in situ reporter) PMID:25808955
- sin-3 (Paired amphipathic helix protein sin-3): (Nematoda Life Stage, in situ reporter) PMID:17506990
- sng-1 (Synaptogyrin homolog 1): (Nematoda Life Stage, in situ reporter) PMID:21689733
- srab-12 (Serpentine Receptor, class AB (class A-like)): (Nematoda Life Stage, in situ reporter) PMID:15618405
- sulp-2 (STAS domain-containing protein): (Nematoda Life Stage, in situ reporter) PMID:15814591
- tba-9 (Tubulin alpha chain): (Nematoda Life Stage, in situ reporter) PMID:20421600
- tbb-4 (Tubulin beta-4 chain): (Nematoda Life Stage, in situ reporter) PMID:20421600
- trp-4 (Ion transport domain-containing protein): (Nematoda Life Stage, in situ reporter) PMID:33378642
- tsp-17 (Tetraspanin-17): (Nematoda Life Stage, in situ reporter) PMID:25474638
- ttll-11 (Tubulin polyglutamylase ttll-11): (Nematoda Life Stage, in situ reporter) PMID:29129530
- tyra-3 (G-protein coupled receptors family 1 profile domain-containing protein): (Nematoda Life Stage, in situ reporter) PMID:18057198; (Nematoda Life Stage, in situ reporter) PMID:21412235
- unc-9 (Innexin;Innexin unc-9): (Nematoda Life Stage, in situ reporter) PMID:19621339
- vab-3 (Paired box protein 6 homolog): (L4 larva Ce, in situ reporter) PMID:32814896
- vem-1 (Protein vem-1): (Nematoda Life Stage, in situ reporter) PMID:15483120
- zfh-2 (Zinc Finger and Homeobox;Zinc finger homeobox protein 4;Zinc finger protein): (L4 larva Ce, expression assay) PMID:32814896

Identifier: WBbt:0004938
Parent terms: is a CEP; is a head neuron; is a embryonic cell; part of dorsal ganglion; part of cephalic sensillum dorsal left
